Organism: Candida albicans SC5314
Source: Gene Ontology annotations
Aspect: molecular function
Evidence codes: IBA biological aspect of ancestor

Genes annotated directly (1):
- CAALFM_C302180CA: enables, IBA

GO term: deoxyhypusine synthase activity
Catalysis of the reaction: [eIF5A-precursor]-lysine + spermidine = [eIF5A-precursor]-deoxyhypusine + propane-1,3-diamine. Four sub-reactions have been identified,in which the intermediates remain tightly associated with the enzyme: spermidine + NAD+ = dehydrospermidine + NADH; dehydrospermidine + [enzyme]-lysine = N-(4-aminobutylidene)-[enzyme]-lysine + propane-1,3-diamine; N-(4-aminobutylidene)-[enzyme]-lysine + [eIF5A-precursor]-lysine = N-(4-aminobutylidene)-[eIF5A-precursor]-lysine + [enzyme]-lysine; N-(4-aminobutylidene)-[eIF5A-precursor]-lysine + NADH + H+ = [eIF5A-precursor]-deoxyhypusine + NAD+.
Identifier: GO:0034038
Parent terms: is a transferase activity, transferring alkyl or aryl (other than methyl) groups
